Organism: Homo sapiens
Source: Harmonizome dataset Allen Brain Atlas Prenatal Human Brain Tissue Gene Expression Profiles
Set type: tissue
Association: gene-tissue associations by differential expression of gene across tissues
Measurement: gene expression by microarray

High expression (1414):
RAP1GAP2, SEC61B, MFSD12, LRRC75A, PTPN7, OR56A5, OR2J2, OR52E2, DUSP3, SAP130, LRCH4, DGKZ, KRTAP4-12, LAGE3P1, POMT1, HSD17B7P2, SNAPC2, MDP1, DHCR24, STK16, KRTAP5-6, OR1D2, SYP, CACNB1, POMGNT2,
LOC650157, NPTXR, FIMP1, IGSF8, ASB18, SLC17A7, FKBP1A, FAM20B, OR5B17, NECTIN3, PEX26, OR10J5, SLC25A47, CHMP1A, SORT1, KCNIP2, HEATR3, SAR1A, SVOP, UBE3C, TUBA3D, ITGB6, PSME3, FAM131A, TARP,
HCRTR1, CD164L2, HOXC4, GFOD1, CSDC2, ELK3, RHO, CCNQP1, OR51A7, MRPS34, SCAP, HTT, FLVCR1, WFS1, DCAF11, STAB1, ZNF846, GLMP, FAM106A, OR14C36, HSH2D, TRIM11, KLK7, YKT6, OIT3,
PLA2G6, GGT7, PTPN5, PRKCA, NRDC, FFAR1, SPHK2, FLJ22184, CA1, PDZD4, HTR4, LOC100131943, OSBP2, CRX, NIT2, SLC7A4, DUSP5, PTK2B, SLC48A1, CLIP3, SLC12A9, PNPLA6, CXCL5, EEIG2, SLC66A2,
CAMK1, LDHC, GPR162, HHIP-AS1, RASAL1, SCHIP1, CLDN9, KIF24, DEFB135, TOLLIP, APBA2, WSCD2, ADAMDEC1, KRTAP10-2, RNASE9, KCNG2, BCL2L1, KHK, NUDT22, ADAM11, TMEM198, KCNAB1, PCDH1, LZTR1, PPARG,
PRRT1, IQSEC2, HIGD1A, ARPC1A, LOC100131315, TMEM150B, TAOK2, TMEM143, PARD6A, LY6E, ULBP1, SLC39A3, CD96, KRTAP5-3, RAB1B, MAPK8IP2, CCDC106, SMTNL1, PRR5, NUDT18, RASSF1, DHX37, OR1C1, THEMIS, DUSP21,
ACTR3, PVT1, MANSC1, ICAM5, USP5, CRADD, PGP, THOP1, PGBD5, CUL4A, NRSN2, ISM2, GP9, ACTR3C, FSTL3, TMSB4XP8, ACOT8, DLK2, ATP5MC1P5, ARPC2, OR6M1, GPRC5D, NIBAN3, ZNF517, CYP2A13,
AVIL, TXNRD2, CST7, CLUH, SNX18, NDST2, RAB11FIP5, GH1, ARHGEF9, MORC1, KCNK6, GPR157, ZAR1L, SLC33A2, B4GALNT1, LYPD5, MYADM, DHDDS, PSMD1, GAS8-AS1, DRD2, MROH1, NXPE1, GRIK5, SLC5A2,
FARP2, ARL17B, DYNLL1, LOH12CR2, ZBTB22, TBC1D8B, SERTM1, HPS1, GOLGA8IP, SRD5A3, FAM149A, DRAP1, MARK2, ZFAND2B, LATS2, MYEOV, KISS1, USP32P1, USP32P2, BCAS4, OR4D10, ST18, VXN, MMP17, RTN4R,
BAGE3, DENND10, CCT4, MIP, BNC1, DTD2, BTN1A1, IL20RB, TDRD9, KCNT2, SPTBN4, OR4X1, LOC727983, PRSS50, RRH, SMCR5, SLC25A45, INS, TARBP2, DAB1, TRPC5OS, HOXD11, TBC1D3P5, RAB26, SLC6A19,
INTS5, KRTAP10-9, NACC1, ABCG4, VPS13D, EGR4, GPAT4, MSTO1, CNOT12, MAS1L, CLPS, SLC5A1, CLCN7, STK11, LINGO1, NRIP3, CDIP1, ASNS, DISC1, GPR142, NR3C2, FAABTP, LDHA, LINC00473, SEZ6L,
RBBP8NL, PRKACG, MICB, RELB, SH2D2A, LOC100132319, C12orf56, TSPAN18, ITGA4, NXNL2, HSD11B1, CRACDL, PTGES2, VWA7, ZNF648, MAGEC2, AGFG2, SLC43A2, SLC26A10P, FNDC8, TUT1, ZNF544, UFSP1, KCNA1, WFDC10B,
PITX3, NRP1, MIGA2, OSTM1, KDM5C, INHBC, CA7, IL9R, CAMK1G, TOR1AIP2, DLAT, HCP5B, KCNC4, JUP, C12orf42, DARS2, IGF2R, COMMD5, ADAMTSL4, NEU3, LOC646976, LY6G6C, LOC284825, PTPDC1, LOC440570,
CSRP3, CUL9, RNF112, BTNL9, ASB16-AS1, MBLAC1, FOSL2, NFASC, TMCC2, PIM2, NR4A1, TRPV3, SGTB, IL10RB, LOC439951, CDC42EP2, NDUFA9, GUCY2GP, UCN2, SLC34A1, SAG, VPS37C, VSTM4, UNC80, SGTA,
SLC7A6, KLHL26, GPR45, KIF18B, OR8U9, SNX11, TCTA, HK1, SEL1L2, SLC45A2, CHRM1, CYFIP2, PRLH, LAIR2, DNPEP, CSTF2T, APOL1, GHSR, TNNT2, SPINK1, KLHL29, CES1, CAMK1D, SLC25A22, NYX,
ARHGEF3, ZC3H14, SGCG, MRPL4, GRIN2D, COG8, DISP2, DCST2, LOC729739, LOC644172, MYH8, KPNA1, OR4A47, OR10H2, REEP6, TNK1, TGIF2LX, DDB1, XK, PRICKLE4, ADAMTSL3, FLJ34521, DHX58, PGLYRP2, PNMA5,
OR2Z1, PRKCG, SLFN14, APLF, KRTAP5-7, EIF4E3, TBPL1, SLIT3, PTPRN, LOC645195, OR51B5, AADAT, DYNLT3, CCR10, CLSTN2, SF3A3, C16orf95, NTRK3, HPCA, RHBDD3, PYCR3, RAB29, RAD9A, KRTAP10-11, ZBTB11,
GRINA, DLG3, ARF3, FLJ40288, PRR23B, ALPP, SUFU, MAST3, MEDAG, NPAP1, PPP6R2, CNNM4, INAFM1, RGS14, BRPF1, TK2, OR52A1, OR4D9, ZBTB24, C11orf24, ABCC3, STXBP5L, ZXDB, MICAL2, METTL22,
ATP2B3, KLHL2, ACSM6, TECPR1, MIR600HG, OR8B3, SKIC2, ECPAS, MYBPHL, TSLIG3A, KRTAP5-9, HHIP, TMOD2, POLR2F, GPR176, AOPEP, MECR, CAMK2A, PPDPFL, CHPF, OCEL1, C2CD2L, POPDC3, SMIM1, SSTR3,
GABRQ, TRIM62, EHMT1, COL24A1, ZDHHC24, PSORS1C2, OR7G3, MAP1LC3A, CALM3, CRHR1, PORCN, NPTX1, LOC100289060, TMEM74, PPM1E, MYOD1, OPCML, GRB7, CXCR2P1, DEFB129, MARVELD1, LYPD6B, BRD3OS, GALR3, SURF4,
THBS3, XCR1, POLR1HASP, NOCT, SIAH1, TMEM72, RBPJL, DNAJC16, SOCS2, TMEM151B, OR7G2, TCL6, COL6A3, SHOX, RHOB, C22orf46P, SELENOM, REX1BD, GPR35, CENPT, NISCH, ADAMTS2, RNF148, PRLR, PCCB,
MPP2, KLF9, DGKG, CSNK1G2, SPINT3, COX4I2, KRTAP12-3, GORASP1, ZSCAN1, PINLYP, MBOAT7, PP14571, PEDS1, ADGRB2, OR2L2, ARRB2, SCAMP5, STIMATE, HAO1, INHBE, GEMIN8P4, LOC100289361, ALDH3B2, CABP5, CPE,
RBCK1, OPN4, NT5DC3, KRTAP10-6, OR5A1, RNF187, TMEM205, ZBTB16, CT47A11, CD300LB, SLC46A1, ERC1, AK5, SH3RF1, ARRDC1, VPS9D1, EIF3B, ARMC6, TRO, CCDC70, ARPC3, CEND1, CCDC85B, LINC01590, KRTAP2-3,
SLC25A11, SPANXN2, WDR87, SULT1A3, SSTR5, ANKRD34B, TIPE3, MAT1A, SCN11A, LRRN2, ATRIP, SMIM43, CELSR2, FKBP4, WFDC12, EVC, RABGGTA, GJB1, ATP4B, TRIM17, ACAA1, NUDT16L1, LOC400943, ALPK1, AVPR2,
NALF1, USB1, TUBA4B, ATP13A2, PTPRU, TCEANC, KRTAP10-12, EMD, CACNG4, ZNF343, OR1S2, SEPHS1P1, CC2D1A, GCAT, ADGRE3, GALNT18, ATG9A, ASRGL1, VPS18, SLC30A4, SOS2, COL25A1, IGF2BP2, EXOC3L2, CHRNB2,
GDI1, ATP6V1A, ZAN, TMEM185B, PTPRA, MAL2, TADA3, PYGB, TUBA1C, GLRX, PTPN9, LRP12, IFT122, ANKRD16, HOXA6, LCNL1, KRTAP10-8, RAET1K, SLC25A46, TBC1D7, PATE3, SPOCD1, HS1BP3, ARTN, XKR8,
NKX2-6, PHYHIP, MAGIX, PMS2P9, OPA3, MOB3A, ASPG, FAT4, SYT14, KCNJ4, GBF1, TUBA4A, RNF216, ZBP1, SIGIRR, CFLAR, KRTAP11-1, PCDH20, EAF1, TM7SF3, ZNF485, BAD, ADCY10, DUOXA1, APBB3,
PEBP1, ARPC3P3, CYP4B1, PRSS55, E2F4, MOSPD2, SEMA4D, GRIPAP1, S1PR3, FAM219A, CLPSL1, KRTAP5-2, WDR81, PRKAR1B, IDUA, CIMIP2A, ZMPSTE24, LINC01191, LHB, HLA-DMB, TAS2R45, ABCB9, SBF1P1, ARSA, NSMF,
GDA, ARF4, PYCR2, OR9G1, SLC7A1, RNF40, DCUN1D5, KBTBD6, ACKR5, PFKFB2, ZNF876P, DCAF6, IGFN1, ATG101, LRRC10B, TMEM59L, PCDHB2, OR52R1, RAB7A, CR1, AVL9, FAM47A, KDM7A-DT, ABCG8, SEMA4C,
ZP2, TP53BP1, LINC00052, IKBKG, GPR25, KRT85, CARMIL2, FCHSD1, RPGRIP1, MRPL41, BTD, GRM5, KLHL3, PKP2, CDC27, QTGAL, SCGB1C1, CEP85, PLPPR1, LOC400684, MIR205HG, LINC00334, AMTN, YWHAB, CHST13,
PRMT2IP, ADAM7, GDF1, PRSS57, VN1R5, AIRE, KRTAP10-3, ERGIC1, KCNN1, RAPSN, AMER1, LGI3, GABRB3, NPC1, THEM6, NDUFS1, ASB4, ADRM1, LOC100131482, UCN3, KRTAP22-1, CCL24, BRAF, CRISPLD2, DCAF10,
TAS2R39, TOMM34, SIGLEC6, PPME1, FZD7, PGAM5, RNPEPL1, ADARB2-AS1, LONP2, MAOB, PFKFB1, ST3GAL2, SLC27A4, CDKL1, AMPH, SCAF1, CNIH2, TMEM94, TMEM181, OR8H2, FSCB, EVPL, DECR2, BLMH, FAM174C,
FCER1G, EPHA4, NUDT16L2P, SLC24A3, LYNX1, TRIM72, CYP4Z2P, FPGS, LOC339352, VPS16, TEX44, ABHD8, PPP1CA, C1QTNF2, CADPS2, RBAKDN, CTRB1, YBX2, PRAMEF1, MSRB2, ANKDD1A, ZNF470, SPEM1, EPB41L3, MFSD6,
TESC, ARHGDIG, CDK16, RBP4, FAM162A, ZNF574, SLC22A14, TXNL4A, LOC727930, SKI, UCP2, LRRC74BNL, OOEP, NUDT3, SSTR2, HMGCR, MIR22HG, GANC, SP7, DPP9, NANS, TADA2B, TSPYL2, MRPL52, COL13A1,
PRXL2B, PAQR9, USH2A, LINC00319, USP31, SEZ6L2, KSR1, SUN5, CHODL, SSR4P1, RYR2, AOX1, ATP1A4, SLC34A3, PRADC1, ARFRP1, GRIA3, LOC100131582, TGIF2LY, NKX2-5, ADORA2A-AS1, PIN1P1, TAP2, OLMALINC, OR10H1,
CR2, ABCB6, SRPRB, PPIP5K1, PPP3CA-DT, ARFGAP2, RTBDN, IFT172, SLC2A6, NFKBIE, ZNF233, ADAMTS3, BEST2, ATP1A1, MYH14, ORC5, C11orf21, ABHD12, TOMM40L, PRDM11, TMEM182, SLC9A1, TIPE1, LINC00847, APBB1,
OR5H1, MESP2, CCNQ, GOLGA6C, P2RY10, PI4KB, RTN2, ZNF668, OR1J4, ARMC9, GRP, ANKRD30BL, KCNH4, SCRN3, KRTAP20-3, ANKAR, ATP1A3, TRADD, TRPC7, FREM2, USP41P, LCE6A, ZNF449, TEX261, HYAL3,
PP12613, ZC3HC1, NAXE, TMEM215, TUBB1, SEH1L, ALPG, TXNDC2, SNCA, PPM1M, APEH, CRYBB3, PUS7, TMPRSS6, SHBG, CLMN, PRR25, ZNF747, GBA1, HMBS, TATDN3, NRBP1, UBTFL1, LOC283683, LINC01547,
KLHL33, SPHKAP, CHRD, STRN4, CALN1, CBY3, EDC4, CREB3L1, LINC00239, SLC25A1, DDB2, THY1, DUSP19, BHMT, HAGLR, FRMPD3, CHST8, ADAR, KRT81, KAAG1, FLOT2, PVRIG, DCDC1, GJB3, AFG1L,
DAPK3, PDILT, EPN1, SUSD4, GCNT1, LOC338620, SLC25A16, ZNF175, RHOT2, FOXP4, RBM11, CAV3, FLJ38576, STAB2, PCDH15, SEMG2, OR52K2, HCST, TMEM175, CDIPT, SERGEF, C17orf107, MAGED1, RIMKLA, HOXD13,
LOC100129434, DGKI, OR14A16, STK32C, GFUS, SLC16A8, TNFSF4, KIAA2013, KRTAP26-1, OR8D1, ILDR1, FAM209A, CHRM5, TBC1D20, GPR119, COG1, CIAO3, FOXD1, PIGV, KCNH3, ANKRD40CL, NPY4R, AKIP1, SIPA1L1, MAP1S,
PIERCE2, KCTD16, PPP2R2A, FAM241A, KIT, HSPA4, CDKN2A-AS1, CBX6, LAGE3, AP2A2, SNRNP70, XPO6, LOC644450, ERCC2, IGHMBP2, MYADML2, SLC38A8, IGFL3, SPEG, RNF207, TRIM14, RPUSD1, NMRK2, HMHB1, ZDHHC16,
SLC35C1, IL38, SEMA4F, KDM8, SELENOW, CDH9, C11orf68, HOXA11, ZER1, EPHX1, GSS, OR10H4, KIFAP3, RAB4B, AGPAT1, NBL1, IMPDH1, CCR6, NAPA, PELI3, PNKD, OR6Q1, PDK2, KRTAP10-5, OR6T1,
PCDHB17P, TRPM5, UNC13A, TMEM167B, ADISSP, APTX, LHFPL1, OGG1, PPP1R15A, FAR2, FGD1, TMEM8B, GABRA5, KLHL12, CNFN, SATL1, ODAPH, NELFB, RGS9BP, PYGO2, GTF2H2B, TRIM77, GLYATL3, KRTAP3-3, CHRNE,
TANGO6, GCSAM, LOC389831, VPS4A, YJEFN3, SLC61A1, SHISA6, TTLL12, ARHGAP33, GPR37L1, FAAH, HECTD4, ARL8A, IFNL2, ABCA13, VN1R10P, SH3BGR, BHLHE22, XYLT2, ACP2, ACVR1C, NMRK1, GSR, KRT9, ASB6,
ACOT4, LOC100128843, CXCR1, ITPRID1, ST8SIA3, MSLN, AP5B1, SYTL5, ADRB3, SUPT7L, CACNA1E, YWHAH, HOMER3, ESRP1, KLK6, TIMM22, SHISA7, FBXL19, CYP26C1, POLR3K, DPPA3P2, HSPA9, PTCH2, SMURF1, TKFC,
CTU2, ROBO3, SPATA2L, ACSM2B, ZBTB20, PCYT2, RPH3AL, TAS2R41, MGAT4C, AMOT, YPLR6490, PKP1, SMTNL2, ACADS, TMEM278, TAAR5, TUBA3C, MAP1B, A2ML1, CLBA1, D2HGDH, SLC36A4, KIAA1143, STAG3L1, ALDH3A2,
ARHGEF25, NCKAP5L, MRGPRD, ABCA3, CORO2A, GFRA1, AANAT, KRT35, BCKDK, B3GNT4, UBA1, GOLGA7B, HAP1, HCN4, MOSPD3, CDC40, MFSD6L, AKR1B10P1, CIMIP7, BBLN, POR, IL4, TRPV5, SLC39A9, KRTAP2-1,
GPR26, ZFP28, ST6GALNAC4, SMARCD2, LAMTOR1, RAB41, FGF17, RTN3, KLHL42, ZNF777, SH3RF3, PIWIL2, ST6GALNAC6, WFDC5, SMAP2, RFPL3S, LINC02877, CNKSR1, GNA15, MZF1, CNTNAP1, CHLSN, IDH3A, SLC6A5, SBK2,
SLC28A1, RAB36, NAPRT, CBLL2, KCNJ6, OR2A14, C4BPB, DUS1L, CAPNS2, CPA4, SULT1A2, NDUFA5, RAB38, MAP10, ZNF546, DGKH, ZNF563, TNFSF9, RCE1, TMEM121B, ENC1, GART, CLTCL1, PNPLA1, SIN3B,
RIN1, PRB3, HSPB6, FDXR, LOC729887, SEMA3E, OR8H1, NETO1, TTC36, C1orf198, ARFIP2, SLC43A1, KRTAP2-4, OGFR, MIR7-3HG, PGPEP1L, SEPTIN3, LRRC37A17P, RAB3D, ZFPM2, TMEM70, CCL5, NELL1, SEPTIN7P9, TBC1D28,
HYCC1, LOC728100, GFRA4, SMIM29, C1orf116, SCAMP4, LOC642131, NMRAL1, ACTL9, TBC1D22B, ATP13A1, AP4E1, LSM10, ARSI, ARSF, CPNE4, POPDC1, ARSH, MUC3A, FDX2, TRMU, LIMS3, PIGX, OR6C75, B9D1,
CAV2, ZNF16, ATP5PB, SANBR, TELO2, ZDHHC23, LCE3E, KIAA0319, TMCO2, CORO1B, ATAD3B, PDXP, ZNF677, GRK3, HMGXB3, GALNT17, BPIFA1, PADI2, TRAPPC9, HLA-DQA2, PTRH1, PSMB5, GUCA2A, STMN2, ENPP4,
ATP8A2, PFN1, CPNE6, MVD, PTCRA, XKR9, ENTPD2, ASPHD1, MLF2, PTPRG, RASL10B, ZBTB7C-AS2, HDAC11, CUL7, PPP4R4, LRIT1, CALY, IL26, OR5AP2, GNB2, NPM3, SSH2, OR1F2P, LAMTOR4, OR10R2,
AQP4-AS1, MINK1, ZFP57, TMEM35A, CACNG5, DOK6, TRIQK, IFT74, TUBB2A, ANKS1B, TSPOAP1, LOC441228, CTSE, SLC25A36, FHIP1A, RAB6D, CLIP4, CPT1C, PACC1, FBXO44, SPRR2G, GPRASP3, KRTAP6-2, PLA2G12B, SAMD8,
UPB1, SLITRK3, KPLCE, CELA2B, DUSP7, TMUB1, GYS1, DDX25, INPP5J, ZNF215, IGFALS, PLA2G4D, TNFRSF10B, EYS, ADRA2B, NR6A1, MOSMO, SGSM3, ASTN1, FICD, DUOX1, STRAP, LINC00482, KLHDC3, NEK10,
KCNK9, IL5RA, WASF1, ASMTL-AS1, HES4, PTPRE, WNT2, TRAF7, LOC400553, LOC388248, SPATA46, WDR83, CNKSR2, LOC646890

Low expression (206):
LSM6, YBEY, CRNDE, HMGB3P6, OSBPL9, HMGB3P27, FNBP1, CNN3, HMGB3P1, AFAP1-AS1, RPL23AP7, CARMIL1, NINL, RPL13AP5, FLJ43681, RPL13AP6, CDC26, DHRS7, CTNNA1, MYO1B, HMGB3, LOC493754, LOC441601, BTF3P11, C3orf52,
BTG1, RPL11, HMGB3P30, FAM74A1, RPL23A, PTCHD1, MKRN3, IPO7, SHROOM3, H3-3B, LOC440311, TRAM1, PLEKHA1, PAIP2, LOC648771, ACKR3, PRKCSH, RPL13, RPL14, DHRS4-AS1, HLA-F-AS1, RPL21, RPL3P2, SNRPG, RPL23AP53,
HIF1A, POLD3, SYNJ2BP, RPL37A, FETUB, ATP6V1G1, CBLN1, GSTK1, SOX6, SNX3, NACA2, CNEP1R1, GLUL, SELENOK, PLEKHG3, ERBB2, CHD6, HMGB3P24, RPL8, H2BC12, ANKRD44, SEPTIN10, LOC730183, TRIM38, WDR49,
HERC2P2, LPXN, CPVL, TTC17, DIPK2A, CMTM1, ZNF423, LSM7, HERPUD1, TTBK2, SLC10A1, BARD1, LRRC1, MTUS1, PURG, FMO4, RPL10A, TXNDC12, UBA52, FJX1, SYPL1, ACVR2B, UTRN, PCDH7, RPS3A,
SLC27A6, SMG1P1, BTF3, RPL26, RPL29, UNK, CCDC102B, TMEM69, LMTK2, POU5F1, SGCE, GPR137C, FBN1, CCDC158, CCDC121, FZD3, CWC15, L3HYPDH, GARRE1, RPL12, CMTR2, RFPL4A, PLCB4, FHDC1, TOX,
NDNF, EPB41L4A, DHTKD1, MELTF, DANCR, RPS19, P3H4, FAM162B, RPL18AP3, AP1S2, ARNT, VOPP1, SRSF4, RPS24, ALDH1B1, DDX6, FZD6, TIMM9, RPL21P44, ATF2, CIAO2A, SNHG1, STC2, NSMCE2, CCDC88C,
TMEM216, HMGB1P1, PYGO1, CIRBP, AQP6, HP1BP3, VEGFC, ID3, PCBP2, RIMOC1, IRAK4, TMEM163, IFT54, BAZ1B, TRPC6, MYC, RPL35, FBXO8, PIGU, LHFPL6, MAB21L1, LOC81691, REST, PDE9A, ID4,
NAA16, NUCLEOLIN, DCBLD2, ALDH18A1, TCEA1, DTNBP1, TOMM7, CD52, YPEL2, DAAM2, PPIL3, SNHG29, KRT27, SNHG32, ADARB2, RPS6KA5, ZNF75A, TTC32, LOC730101, CTLA4, RPS14, RPL6, NOP53, PRR11, GLCE,
DKK2, CRYBG1, C5orf24, TRIP11, INTS6L, AGTR1

Gene set: stratum pyramidale of caudal CA2
